GO term: presynaptic cytosol
Species: Mus musculus
Database: Gene Ontology annotations
Description: The region of the cytosol consisting of all cytosol that is part of the presynapse.
Identifier: GO:0099523
Parent terms: is a cytosol; part of presynapse
Aspect: cellular component
Evidence codes: IBA biological aspect of ancestor; IDA direct assay; IEA electronic annotation; IEP expression pattern; IMP mutant phenotype; ISO sequence orthology; NAS non-traceable author statement

Genes annotated directly (32):
- Erc1 (ELKS/RAB6-interacting/CAST family member 1): is active in, IDA (part of hippocampal formation) PMID:32521280
- Senp5 (SUMO/sentrin specific peptidase 5): is active in, IDA (part of cerebral cortex) PMID:29277914; IDA (part of hippocampal formation) PMID:29277914
- Pias1 (protein inhibitor of activated STAT 1): is active in, IDA (part of glutamatergic synapse; part of cerebral cortex) PMID:34459572; IDA (part of glutamatergic synapse; part of hippocampal formation) PMID:34459572
- Senp1 (SUMO1/sentrin specific peptidase 1): is active in, IDA (part of hippocampal formation) PMID:33113832
- Ppfia2 (protein tyrosine phosphatase, receptor type, f polypeptide (PTPRF), interacting protein (liprin), alpha 2): is active in, IDA (part of glutamatergic synapse; part of hippocampal formation) PMID:29439199
- Senp6 (SUMO/sentrin specific peptidase 6): is active in, IDA (part of hippocampal formation) PMID:33113832
- Sumo3 (small ubiquitin-like modifier 3): is active in, IDA (part of glutamatergic synapse; part of hippocampal formation) PMID:31749687
- Calm2 (calmodulin 2): is active in, IDA (part of calyx of Held) PMID:31628181; IMP (part of calyx of Held) PMID:31628181; ISO; IEA
- Stxbp1 (syntaxin binding protein 1): is active in, IDA (part of hippocampal formation) PMID:24590174; IMP (part of hippocampal formation) PMID:24590174
- Ppp3cc (protein phosphatase 3, catalytic subunit, gamma isoform): is active in, IDA (part of glutamatergic synapse; part of hippocampal formation) PMID:26627835
- Prkcg (protein kinase C, gamma): is active in, IDA (part of calyx of Held) PMID:24794094 | located in, IEA
- Usp14 (ubiquitin specific peptidase 14): is active in, IDA (part of glutamatergic synapse; part of hippocampal formation) PMID:12368914; IEP (part of glutamatergic synapse; part of hippocampal formation) PMID:12368914; IMP (part of glutamatergic synapse; part of hippocampal formation) PMID:12368914; NAS (part of glutamatergic synapse; part of hippocampal formation) PMID:12368914
- Fbxo45 (F-box protein 45): is active in, IDA (part of glutamatergic synapse; part of hippocampal formation) PMID:19996097
- Ppt1 (palmitoyl-protein thioesterase 1): is active in, IDA PMID:35358180; IEP PMID:35358180
- Hnrnpab (heterogeneous nuclear ribonucleoprotein A/B): is active in, IDA (part of glutamatergic synapse; part of hippocampal formation) PMID:21471000; IDA (part of hippocampal formation) PMID:21471000
- Pias3 (protein inhibitor of activated STAT 3): is active in, IDA (part of glutamatergic synapse; part of cerebral cortex) PMID:34459572; IDA (part of glutamatergic synapse; part of hippocampal formation) PMID:34459572
- Ctbp2 (C-terminal binding protein 2): is active in, IDA (part of glutamatergic synapse; part of cerebellum) PMID:22745816
- Fus (fused in sarcoma): is active in, IDA (part of glutamatergic synapse; part of cerebral cortex) PMID:34021139; IDA (part of glutamatergic synapse; part of hippocampal formation) PMID:34021139; IDA (part of GABA-ergic synapse; part of cerebral cortex) PMID:34021139; IDA (part of GABA-ergic synapse; part of hippocampal formation) PMID:34021139; 1 more
- Sh3gl2 (SH3-domain GRB2-like 2): is active in, IDA (part of photoreceptor ribbon synapse) PMID:23785143
- Lrrk2 (leucine-rich repeat kinase 2): is active in, IDA (part of cerebral cortex) PMID:17341485; IDA (part of striatum) PMID:17341485; ISO; IEA
- Pnkd (paroxysmal nonkinesiogenic dyskinesia): is active in, IDA (part of neocortex) PMID:25730884
- C9orf72 (C9orf72, member of C9orf72-SMCR8 complex): is active in, IBA; IEA; ISO
- Sumo1 (small ubiquitin-like modifier 1): is active in, IDA (part of glutamatergic synapse; part of hippocampal formation) PMID:31749687
- Prkca (protein kinase C, alpha): is active in, IDA (part of calyx of Held) PMID:21658591 | located in, IEA
- Ube2i (ubiquitin-conjugating enzyme E2I): is active in, IDA (part of glutamatergic synapse; part of hippocampal formation) PMID:31749687
- Tnk2 (tyrosine kinase, non-receptor, 2): is active in, IDA (part of neocortex) PMID:16052498; IDA (part of cerebellum) PMID:16052498; IDA (part of hippocampal formation) PMID:16052498
- Prkcb (protein kinase C, beta): is active in, IDA (part of calyx of Held) PMID:21658591 | located in, IEA
- Anks1b (ankyrin repeat and sterile alpha motif domain containing 1B): is active in, IBA; ISO
- Sumo2 (small ubiquitin-like modifier 2): is active in, IDA (part of glutamatergic synapse; part of hippocampal formation) PMID:31749687
- Arl6ip5 (ADP-ribosylation factor-like 6 interacting protein 5): is active in, IDA (part of hippocampal formation) PMID:17897781
- Fmr1 (fragile X messenger ribonucleoprotein 1): is active in, IDA (part of hippocampal mossy fiber to CA3 synapse) PMID:19193898; IDA (part of glutamatergic synapse; part of olfactory bulb) PMID:19193898; IDA (part of glutamatergic synapse; part of hippocampal formation) PMID:19193898
- Senp7 (SUMO1/sentrin specific peptidase 7): is active in, IDA (part of hippocampal formation) PMID:33113832

Genes annotated directly: is active in, ISO; IEA (6):
- Syt1 (synaptotagmin I)
- Htt (huntingtin)
- Gdi1 (GDP dissociation inhibitor 1)
- Calb1 (calbindin 1)
- Calm3 (calmodulin 3)
- Calm1 (calmodulin 1)

Genes annotated directly: is active in, ISO (13):
Baiap2, Camk2a, Gda, Hap1, Marcks, Marcksl1, Ncs1, Ogt, Prkce, Rabep1, Sncb, Stxbp5, Trim9
